# Myogenesis

Organism: Homo sapiens
Source: Harmonizome dataset Reactome Pathways 2014
Set type: pathway

The developmental sequence of events leading to the formation of adult skeletal muscle tissue. The main events are: the fusion of myoblasts to form myotubes that increase in size by further fusion to them of myoblasts, the formation of myofibrils within their cytoplasm and the establishment of functional neuromuscular junctions with motor neurons. At this stage they can be regarded as mature muscle fibers. (Gene Ontology, GO_0007519)

Genes (29):
- BOC (BOC cell adhesion associated, oncogene regulated)
- CTNNA2 (catenin alpha 2)
- SPAG9 (sperm associated antigen 9)
- MAPK11 (mitogen-activated protein kinase 11)
- TCF4 (transcription factor 4)
- MAPK12 (mitogen-activated protein kinase 12)
- CDON (cell adhesion associated, oncogene regulated)
- MAPK14 (mitogen-activated protein kinase 14)
- CTNNA1 (catenin alpha 1)
- MEF2B (myocyte enhancer factor 2B)
- MAP2K6 (mitogen-activated protein kinase kinase 6)
- TCF3 (transcription factor 3)
- NTN3 (netrin 3)
- CDH15 (cadherin 15)
- CDC42 (cell division cycle 42)
- TCF12 (transcription factor 12)
- ABL1 (ABL proto-oncogene 1, non-receptor tyrosine kinase)
- MEF2D (myocyte enhancer factor 2D)
- BNIP2 (BCL2 interacting protein 2)
- MEF2A (myocyte enhancer factor 2A)
- MEF2C (myocyte enhancer factor 2C)
- MYF6 (myogenic factor 6)
- MYF5 (myogenic factor 5)
- NEO1 (neogenin 1)
- CDH2 (cadherin 2)
- CDH4 (cadherin 4)
- MYOG (myogenin)
- CTNNB1 (catenin beta 1)
- MYOD1 (myogenic differentiation 1)

Link: http://www.reactome.org/PathwayBrowser/#/R-HSA-525793
